Organism: Homo sapiens
Source: Enrichr library Rummagene transcription factors
Set type: gene sets mined from supplementary tables of open-access papers
Resource: https://rummagene.com/

Genes (309):
ABLIM3 ADAM8 ADAMTSL4 ADGRG6 AGRN ANKIB1 ANKRD1 ANLN ANXA8 ANXA8L1 ARAP3 ARFIP1 ARHGAP45 ARHGEF10L ARMC9 ARRB1 ASNS ASS1 ATP11C ATP6AP2 ATP9A B4GALNT4 B4GALT1 BCL2 BEX3
C2CD2 C3 CAB39L CACNB4 CARD11 CBX1 CCDC80 CCN1 CD55 CD68 CDIP1 CDK18 CEACAM1 CEACAM5 CEACAM6 CEACAM7 CELSR1 CELSR3 CFB CFLAR CHCHD10 CHD3 CHRNB1 CHTOP CLMN
CLSTN1 COL12A1 CORO2B CRIP2 CSPG4 CTSL CTSV DBNDD1 DBNDD2 DDX20 DENND1A DENND3 DGKA DGKH DHCR7 DKK1 DNAH5 DNAJB12 DNAJC5 DNPH1 DUSP6 E2F5 ECSIT EEF1A2 EGFR
EIF2A EIF4B ENAH EOGT EPB41L1 EPB41L2 EPB41L4B EPHB2 EXTL2 F3 FADS3 FAM171A2 FANCD2 FBXO3 FBXO44 FGF5 FHL2 FILIP1L FLI1 FRMD6 FSTL1 FSTL3 FYN GAD1 GALNS
GALNT3 GLUL GMDS GPRC5A GPRC5B GRB7 GRIP1 GSDME GTPBP4 HERC4 HEXB HLTF HPS3 HSP90B1 HSP90B2P HYI ICAM1 ICAM5 IFITM2 IFITM3 IGF2 IL1A IL1B IL6 ING4
INSIG1 IRF5 ISY1 ISY1-RAB43 ITGB4 KCNQ4 KLF9 KSR1 LAMA5 LAMC2 LCN2 LEPR LIMA1 LIMCH1 LLGL2 LOX LPCAT4 LRIG1 LRP10 LRP5 LYRM1 MAFF MAN2A1 MAP3K15 MAP7D3
MAPRE3 MATN2 MBOAT2 MCCC1 MET MGST1 MID1IP1 MRAS MRC2 MRPL17 MSLN MSMO1 MT1X MT2A MUC1 MYH14 MYL12A MYL12B MYRF NAGS NCEH1 NDUFS1 NEGR1 NHS NICN1
NNMT NPC1 NPDC1 NRP2 NRSN2 NUMB OSMR OXTR P2RX5 P3H2 PALLD PALM PAM PANX2 PDCD4 PDE4DIP PDHX PDZK1IP1 PEAR1 PELP1 PEX5 PFKM PGGHG PHTF2 PKP4
PLAT PLCXD2 PLD1 PLD2 PLEKHG5 PLOD2 PLPPR2 PNRC1 POLD4 POLR1D PORCN PPP1R13L PPP1R26 PPP2R3B PPP2R5A PRR11 PRRG1 PRSS12 PSG1 PSG3 PSG4 PSG6 PSG7 PSG8 PSG9
PTK7 PTPRB PTPRF PTPRR PXDN RAB11FIP1 RAPGEF3 RBM41 RECQL RHPN1 RNF144B RRAGD RUMY1 RUMY2 RUMY3 RUMY4 SAA1 SAA2 SACK1A SAMD4A SAT1 SATB1 SCG5 SCN5A SELENBP1
SERPINB1 SERPINE1 SERPING1 SIAE SINHCAF SLC25A23 SLC25A29 SLC66A2 SLC75A1 SLC9A6 SOD2 SORBS1 SORBS3 SPINT1 SPINT2 SRGAP1 SSH3 ST6GAL1 STEAP3 STK32C STT3B SUCLG2 TATDN3 TCEA3 TCF7L2
TENM2 TESMIN TFPI THOC1 THSD4 TMEM107 TMEM132A TMEM231 TMEM65 TMPRSS2 TP53I11 TPCN1 TPM1 TPM2 TRAF3IP2 TRIR TTLL11 TUBB6 UBE2I UXS1 VWA1 WFS1 YPEL3 YWHAZ ZBTB10
ZCCHC7 ZFP36L1 ZMYM2 ZMYND8 ZNF148 ZNF704 ZRSR2 ZRSR2P1 ZUP1

Set: PMC9546828-41389 2022 435 MOESM4 ESM.xlsx-Table S3-Table S3 Downregulated Genes Upon ZNF148 Knockdown P Adj 0 05 Fold Change 1 5 ZNF148
Study: PMC9546828
